Organism: Bos taurus
Source: Gene Ontology annotations
Aspect: biological process
Evidence codes: IMP mutant phenotype

Genes annotated directly (1):
- DRD2 (dopamine receptor D2): involved in, IMP PMID:23164222

GO term: positive regulation of mammary gland involution
Any process that activates or increases the frequency, rate or extent of mammary gland involution.
Identifier: GO:1903521
Synonyms: up regulation of mammary gland involution; up-regulation of mammary gland involution; upregulation of mammary gland involution
Parent terms: is a positive regulation of tissue remodeling; is a regulation of mammary gland involution
Regulates: positively regulates mammary gland involution
